Organism: Homo sapiens
Source: MSigDB 2026.2.Hs, Human Phenotype Ontology

Members (7):
- MED16 (mediator complex subunit 16)
- DAND5 (DAN domain BMP antagonist family member 5)
- FBN1 (fibrillin 1)
- PLD1 (phospholipase D1)
- LTBP3 (latent transforming growth factor beta binding protein 3)
- ADAMTSL2 (ADAMTS like 2)
- CCNQ (cyclin Q)

Set: HP_VALVULAR_PULMONARY_STENOSIS
Valvular pulmonary stenosis. A cardiovascular malformation associated with narrowing of the outflow tract of the right ventricle immediately at the level of the pulmonary valve. []
Exact source: HP:0034350
